TEMSIROLIMUS
Homo sapiens, Harmonizome dataset DGIdb Drug Targets 2026

Link: https://dgidb.org/results?searchType=drug&searchTerms=TEMSIROLIMUS
Set type: drug
Association: protein-drug associations by data aggregation and curation
Measurement: association by data aggregation

Genes (14):
TSC2 PTPRD NF2 TSC1 RPTOR FBXW7 VHL FKBP1A PTEN CTNNB1 MTOR PIK3CA BRAF KRAS
